Organism: Dictyostelium discoideum
Source: Gene Ontology annotations
Aspect: biological process
Evidence codes: IEA electronic annotation

Genes annotated directly (1):
- DDB_G0287079 (hypothetical protein): involved in, IEA

GO term: tRNA methylthiolation
The addition of a methylthioether group (-SCH3) to a nucleotide in a tRNA molecule.
Identifier: GO:0035600
Parent terms: is a tRNA modification
